Organism: Drosophila melanogaster
Source: FlyEnrichr library GO Biological Process GeneRIF
Set type: genes linked to the term through PubMed papers that mention both

Genes (9):
pon, shg, Nbr, cno, fra, Apc2, Rap1, brat, numb

Set: regulation of cellular protein localization (GO:1903827)
